SIX2
Homo sapiens, miEAA, TransmiR Transcription factors precursor

microRNAs (131):
hsa-mir-101-2, hsa-mir-10397, hsa-mir-103a-2, hsa-mir-1183, hsa-mir-1208, hsa-mir-12118, hsa-mir-12126, hsa-mir-12130, hsa-mir-12131, hsa-mir-12136, hsa-mir-1252, hsa-mir-125b-1, hsa-mir-1270, hsa-mir-1273c, hsa-mir-1284, hsa-mir-130a, hsa-mir-140, hsa-mir-149, hsa-mir-155, hsa-mir-181a-2, hsa-mir-181b-2, hsa-mir-182, hsa-mir-183, hsa-mir-1908, hsa-mir-190b,
hsa-mir-191, hsa-mir-1913, hsa-mir-2276, hsa-mir-2355, hsa-mir-26a-2, hsa-mir-30c-1, hsa-mir-30e, hsa-mir-3126, hsa-mir-3145, hsa-mir-3148, hsa-mir-3152, hsa-mir-3161, hsa-mir-3174, hsa-mir-3198-2, hsa-mir-32, hsa-mir-335, hsa-mir-339, hsa-mir-33b, hsa-mir-361, hsa-mir-3616, hsa-mir-3680-2, hsa-mir-378d-1, hsa-mir-3922, hsa-mir-3925, hsa-mir-3972,
hsa-mir-425, hsa-mir-4266, hsa-mir-4289, hsa-mir-4299, hsa-mir-4310, hsa-mir-4319, hsa-mir-4320, hsa-mir-4437, hsa-mir-4450, hsa-mir-4451, hsa-mir-4452, hsa-mir-4457, hsa-mir-4485, hsa-mir-4492, hsa-mir-4528, hsa-mir-4534, hsa-mir-4640, hsa-mir-4645, hsa-mir-4648, hsa-mir-4706, hsa-mir-4738, hsa-mir-4745, hsa-mir-4746, hsa-mir-4747, hsa-mir-4748,
hsa-mir-4759, hsa-mir-4765, hsa-mir-4785, hsa-mir-4796, hsa-mir-492, hsa-mir-5008, hsa-mir-548ag-2, hsa-mir-548f-1, hsa-mir-548p, hsa-mir-5581, hsa-mir-567, hsa-mir-568, hsa-mir-570, hsa-mir-586, hsa-mir-591, hsa-mir-592, hsa-mir-604, hsa-mir-6072, hsa-mir-6077, hsa-mir-614, hsa-mir-624, hsa-mir-629, hsa-mir-638, hsa-mir-640, hsa-mir-6504,
hsa-mir-6729, hsa-mir-6730, hsa-mir-6737, hsa-mir-6754, hsa-mir-6769b, hsa-mir-6771, hsa-mir-6777, hsa-mir-6782, hsa-mir-6793, hsa-mir-6801, hsa-mir-6807, hsa-mir-6810, hsa-mir-6819, hsa-mir-6820, hsa-mir-6827, hsa-mir-6839, hsa-mir-6842, hsa-mir-6852, hsa-mir-6872, hsa-mir-6894, hsa-mir-6895, hsa-mir-7-3, hsa-mir-7702, hsa-mir-7848, hsa-mir-7854,
hsa-mir-7855, hsa-mir-8063, hsa-mir-938, hsa-mir-942, hsa-mir-96, hsa-mir-9718
